# 19038878-SuppTable3

Organism: Homo sapiens
Source: Harmonizome dataset GeneSigDB Published Gene Signatures
Set type: PubMedID
Association: gene-PubMedID associations by PubMedID of publication reporting gene signature
Measurement: association by data aggregation

Genes (354):
ABCC3 ABI3BP ACTA2 ACTN1 ADAM12 ADAMDEC1 ADGRA2 ADGRF5 ADGRL4 ADH1B ADIPOQ ADRA2A AEBP1 AFAP1 AKR1C2 ALPK2 ANGPTL2 ANKRD13A ANOS1 ANTXR1 ANTXR2 APOC1 APOE APP AQP1
ARAP3 ARRDC4 ASAP2 ASB13 AZIN2 BACE1 BCL6 BGN BICC1 BNC2 BPNT1 C1orf54 C1R C1S C3 CACNA2D1 CALD1 CAPG CAV1 CAV2 CCDC80 CCN1 CCN2 CCN4 CD109
CD84 CD93 CDH11 CEBPA CERCAM CGNL1 CHI3L1 CHIT1 CHN1 CLEC11A CLU CMTM7 CNRIP1 COL13A1 COL16A1 COL1A1 COL1A2 COL5A1 COL5A2 COL5A3 COL6A2 COL6A3 COL8A2 COX7A1 CRIP2
CSF2RA CSRP2 CSTA CTHRC1 CTNND1 CTSK CXCL12 CXCL14 CYP27A1 CYYR1 DAAM2 DCN DENND2B DLC1 DNAJC10 DNM1 DPYSL3 DSC2 DST DZIP1 EDC4 EDIL3 EDNRA EFEMP2 EGFL7
EHD2 EHF EML1 EMP2 EPB41L3 ERG EVC FABP4 FAM114A1 FAP FAT1 FBN1 FERMT2 FGD6 FN1 FPR3 FRMD6 FSTL1 GABARAPL1 GABARAPL3 GAS2L1 GEM GFPT2 GHR GJA1
GLIS2 GLT8D2 GNAL GPNMB GPR157 GPR176 GPX8 GRB10 GSN GULP1 GXYLT2 HBEGF HEG1 HEPH HMCN1 HMGN1P26 HOXD8 HS3ST3A1 HSPB8 HSPG2 HTRA1 IFNGR1 IGDCC4 IGFBP5 IL18
IL1R1 IL7R INHBA IRAG2 ISLR ITGA6 ITGA9 ITGAV ITGAX ITGB5 ITIH5 ITPKB KATNAL1 KDELR3 KDR KITLG KLHL5 LAMA4 LAMB1 LAMB2 LAMB3 LAMP2 LAPTM4B LARP6 LEPR
LGALS1 LMO2 LOXL1 LPAR1 LRMDA LRP12 LRRC15 LTBP2 LUM LYZ MAFF MARCKSL1 MCC MEGF6 MFAP2 MFGE8 MFRP MICAL2 MICALL2 MIMS2 MIR147B MITF MME MMP14 MMP2
MMP9 MMRN2 MRC2 MREG MRPS5 MSRB3 MTUS1 MXRA5 MXRA8 MYBL1 MYLK MYO1B NAV2 NEK6 NHS NR2F2 NRIP1 NXN OBSL1 OLFML1 PAG1 PALMD PAPLN PAPSS2 PARD3B
PARL PARVA PCDH18 PCOLCE PCYT1B PDGFC PDLIM3 PDLIM4 PDPN PECAM1 PKD2 PKDCC PLA2G2A PLAU PLEKHF2 PLIN1 PLK2 PLOD2 PLPP1 PLPP3 PLXND1 PMEPA1 PMP22 POSTN PPIC
PPP4R2 PROCR PRRG1 PRRX1 PRSS23 PTGDS PTGFRN PTK2 PTPN21 PTPRB PTPRF PTPRK PTPRM PTTG1IP RAB32 RAPGEF5 RARRES1 RARRES2 RASL12 RBP4 RBP5 RCN3 RELL1 RHOJ ROBO1
ROBO4 RSPO3 RTN1 S1PR2 SAA1 SCARA3 SCARA5 SDC2 SDK1 SEL1L3 SEMA4C SEMA5A SERPINA9 SERPINF1 SERPINH1 SFXN3 SHANK3 SLC27A1 SLC29A3 SNX7 SORBS1 SOWAHC SPARC SPARCL1 SPON1
SPRY1 SPSB1 SSBP2 STAP1 STING1 STK17A SULF1 SULT1C2 SVIL SWAP70 TAGLN TBC1D14 TCIM TDO2 TEAD1 TFEC TGFB1I1 THBS1 THBS2 THY1 TIMP2 TMEM119 TMEM123 TMEM204 TMEM47
TNFRSF12A TPBG TPM1 TSC22D1 TSPAN6 TTC9 TTYH2 TUSC1 UACA UNC5B VCAN VEGFC VEZT VGLL3 VGLL4 VMA12 VNN1 VNN2 VWF WLS WNT2 YAP1 ZBED10P ZCCHC24 ZFPM2
ZNF503 ZNF521 ZNF585B ZNF608

Study: PMID:19038878
Link: http://genesigdb.org/genesigdb/signaturedetail.jsp?signatureId=19038878-SuppTable3
